Organism: Homo sapiens
Source: Harmonizome dataset Reactome Pathways
Set type: pathway
Association: protein-pathway associations from curated pathways
Measurement: association by literature curation

Genes (89):
SULT1A1, GSTM2, GSTP1, UGT2A1, UGT1A7, TPMT, GSTO2, GGT1, GGT2P, UGT2B28, SLC26A2, ACSM1, SULT1C4, CNDP2, AHCY, GSTM5, UGT1A8, UGT2B7, MTR, SULT1E1, SLC35B3, SLC26A1, NAT2, GCLC, GGT5,
UGT2B15, GSTA3, NAT1, GGCT, GGT6, GSTA2, MAT1A, MAT2A, UGT1A3, SULT2B1, ACSM5, GSTA5, GSTO1, HPGDS, SULT1A3, MAT2B, GSTA1, MGST2, UGDH, UGP2, GSTT2B, NNMT, BPNT1, GSTT2, ACSM2A,
GSTM3, SULT4A1, CYP1A2, MGST3, UGT1A5, UGT2B17, UGT1A4, GCLM, ACSM2B, GSS, UGT1A1, SLC35B2, GSTT1, SULT1C2, COMT, UGT2B10, MGST1, UGT2B11, GLYAT, MTRR, ACSM4, GGT3P, OPLAH, SULT2A1, GSTA4,
SULT1A2, GLYATL1, GGT7, SLC35D1, GSTM1, GSTM4, UGT1A9, UGT2B4, PAPSS1, SULT1B1, PAPSS2, UGT1A6, GSTZ1, GLYATL2

Set: Defective GSS causes Glutathione synthetase deficiency (GSS deficiency)
